PRINOMASTAT
Homo sapiens, Probes & Drugs

Targets (9):
- ADAM17 (ADAM metallopeptidase domain 17): biochemical pActivity 7.66
- MMP1 (matrix metallopeptidase 1): inhibitor; biochemical pActivity 8.09
- MMP13 (matrix metallopeptidase 13): inhibitor; biochemical pActivity 10.4
- MMP14 (matrix metallopeptidase 14): biochemical pActivity 9.52
- MMP2 (matrix metallopeptidase 2): inhibitor; biochemical pActivity 10.08
- MMP3 (matrix metallopeptidase 3): biochemical pActivity 9.26
- MMP7 (matrix metallopeptidase 7): inhibitor; biochemical pActivity 7.2
- MMP8 (matrix metallopeptidase 8): biochemical pActivity 9.27
- MMP9 (matrix metallopeptidase 9): biochemical pActivity 9.7
